LGALS3BP (Homo sapiens): relations recorded in curated interaction databases

LGALS3BP interacts with ACACA (IntAct/BioGRID) [PMID 28514442]; ACTB (BioGRID) [PMID 23443559]; APP (BioGRID) [PMID 31996371]; ARAF (BioGRID) [PMID 29777862]; ARHGAP21 (BioGRID) [PMID 32203420]; ARHGAP25 (BioGRID) [PMID 32203420]; ARIH2 (BioGRID) [PMID 31253590]; ARMC5 (BioGRID) [PMID 35687106]; ATP4A (BioGRID) [PMID 17255364]; AXL (IntAct/BioGRID) [PMID 35384245]; BAG2 (BioGRID) [PMID 23443559]; BCKDK (IntAct/BioGRID) [PMID 28514442, 33961781]; BCL2L14 (IntAct/BioGRID) [PMID 30833792]; BRCA1 (BioGRID) [PMID 26831064]; BRD1 (BioGRID) [PMID 31753913]; CAD (IntAct/BioGRID) [PMID 26496610]; CALR3 (BioGRID) [PMID 34079125]; CAND1 (IntAct/BioGRID) [PMID 21145461]; CANX (IntAct/BioGRID) [PMID 29568061, 35271311]; CAPZB (BioGRID) [PMID 35271311]; CBX1 (IntAct/BioGRID) [PMID 20360068]; CCDC8 (BioGRID) [PMID 24711643]; CCNF (BioGRID) [PMID 36114006]; CCT2 (BioGRID) [PMID 23443559]; CCT3 (BioGRID) [PMID 23443559].
LGALS3BP interacts with CCT4 (BioGRID) [PMID 23443559]; CCT5 (BioGRID) [PMID 23443559]; CCT6A (BioGRID) [PMID 23443559]; CCT7 (BioGRID) [PMID 23443559]; CCT8 (BioGRID) [PMID 23443559]; CD14 (HPRD) [PMID 7583357]; CD209 (BioGRID) [PMID 21515679]; CD248 (BioGRID) [PMID 18490383]; CD82 (BioGRID) [PMID 20581239]; CD9 (BioGRID) [PMID 20581239]; CDH1 (BioGRID) [PMID 29207493]; CDK5RAP2 (BioGRID) [PMID 29162697]; CEP250 (BioGRID) [PMID 23443559]; CEP290 (IntAct/BioGRID) [PMID 26496610]; CEP55 (BioGRID) [PMID 23443559]; CFTR (IntAct/BioGRID) [PMID 26618866, 29924966]; CIT (BioGRID) [PMID 31586073]; CNOT1 (BioGRID) [PMID 30833792]; COL5A1 (HPRD) [PMID 9501082]; COL6A1 (HPRD) [PMID 9501082]; COPS5 (IntAct/BioGRID) [PMID 21145461]; CPEB1 (IntAct/BioGRID) [PMID 35140242]; CRTC2 (BioGRID) [PMID 23443559]; CSNK2A2 (BioGRID) [PMID 35271311]; CTNND1 (BioGRID) [PMID 29207493].
LGALS3BP interacts with CUL1 (IntAct/BioGRID) [PMID 21145461]; CUL2 (IntAct/BioGRID) [PMID 21145461]; CUL3 (IntAct/BioGRID) [PMID 21145461, 35563538]; CUL4A (IntAct/BioGRID) [PMID 21145461]; CUL4B (IntAct/BioGRID) [PMID 21145461]; CUL5 (IntAct/BioGRID) [PMID 21145461]; CUL7 (IntAct/BioGRID) [PMID 24711643, 28514442, 31343991]; CUL9 (BioGRID) [PMID 31343991]; DCUN1D1 (IntAct/BioGRID) [PMID 21145461]; DDR2 (IntAct/BioGRID) [PMID 35384245]; DNAJA3 (BioGRID) [PMID 33957083]; DNAJC1 (BioGRID) [PMID 33957083]; DNAJC13 (IntAct/BioGRID) [PMID 28514442, 33961781]; DNAJC15 (BioGRID) [PMID 33957083]; DNAJC19 (BioGRID) [PMID 33957083]; DNAJC25 (BioGRID) [PMID 33957083]; DNAJC5 (BioGRID) [PMID 33957083]; DROSHA (BioGRID) [PMID 24778252]; DVL2 (BioGRID) [PMID 34299191]; DYNLL1 (IntAct/BioGRID) [PMID 26496610]; EGFR (BioGRID) [PMID 35384245]; ENAH (BioGRID) [PMID 23443559]; EPHA8 (IntAct/BioGRID) [PMID 35384245]; ERBB3 (BioGRID) [PMID 24189400]; ETV6 (IntAct/BioGRID) [PMID 35140242].
LGALS3BP interacts with EZH2 (BioGRID) [PMID 36517590]; FAF2 (IntAct/BioGRID) [PMID 18775313]; FAM120A (IntAct/BioGRID) [PMID 28514442]; FAM83H (IntAct/BioGRID) [PMID 28514442, 33961781]; FBXO45 (IntAct/BioGRID) [PMID 26496610, 28514442, 33961781]; FBXO6 (IntAct/BioGRID) [PMID 22268729, 30833792, 32409323]; FBXO7 (BioGRID) [PMID 27503909]; FCN1 (BioGRID) [PMID 33961781]; FGFR2 (IntAct/BioGRID) [PMID 35384245]; FHIP1A (IntAct) [PMID 34882091]; FLT4 (IntAct/BioGRID) [PMID 35384245]; FMR1 (IntAct/BioGRID) [PMID 28514442, 33961781]; FN1 (IntAct/BioGRID/HPRD) [PMID 9501082, 28514442, 33961781]; FOXA3 (IntAct/BioGRID) [PMID 25609649]; FOXG1 (IntAct/BioGRID) [PMID 25609649]; FXR1 (IntAct/BioGRID) [PMID 28514442, 33961781]; FXR2 (IntAct/BioGRID) [PMID 28514442, 33961781]; GABARAP (IntAct) [PMID 20562859]; GABARAPL1 (IntAct) [PMID 20562859]; GABARAPL2 (IntAct) [PMID 20562859]; GABRA1 (BioGRID) [PMID 36030824]; GALNT6 (BioGRID) [PMID 31894262]; GANAB (IntAct/BioGRID) [PMID 26496610]; GATA2 (IntAct/BioGRID) [PMID 35140242]; GATA3 (IntAct/BioGRID) [PMID 35140242].
LGALS3BP interacts with GIGYF2 (BioGRID) [PMID 23443559]; GLI2 (IntAct/BioGRID) [PMID 35140242]; GLI3 (IntAct/BioGRID) [PMID 35140242]; GNE (IntAct/BioGRID) [PMID 28514442, 33961781]; GPHN (IntAct/BioGRID) [PMID 28514442, 33961781]; GRB2 (BioGRID) [PMID 24189400]; H2AX (IntAct/BioGRID) [PMID 20000738]; HDAC5 (BioGRID) [PMID 21081666]; HECTD4 (IntAct/BioGRID) [PMID 28514442, 33961781]; HELZ (BioGRID) [PMID 29395067]; HELZ2 (IntAct/BioGRID) [PMID 28514442, 33961781]; HERC2 (IntAct/BioGRID) [PMID 28514442, 33961781]; HNRNPU (BioGRID) [PMID 23443559]; HSP90AA1 (BioGRID) [PMID 22939624, 23443559, 31273033]; HSP90AB1 (IntAct/BioGRID) [PMID 22939624, 23443559]; HSPA1A (BioGRID) [PMID 23443559]; HSPA1B (BioGRID) [PMID 23443559]; HSPA5 (BioGRID) [PMID 23443559]; HSPA7 (BioGRID) [PMID 23443559]; HSPA8 (BioGRID) [PMID 23443559, 32687490]; HSPD1 (BioGRID) [PMID 23443559]; HULC (BioGRID) [PMID 32572027]; IGF1R (IntAct/BioGRID) [PMID 35384245]; IGF2BP3 (BioGRID) [PMID 35031058]; IKBKE (IntAct) [PMID 14743216].
LGALS3BP interacts with INS (BioGRID) [PMID 32457219]; INSR (IntAct/BioGRID) [PMID 35384245]; IRF2 (IntAct/BioGRID) [PMID 30833792]; IRS4 (BioGRID) [PMID 23443559]; ITFG1 (BioGRID) [PMID 25437307]; ITGA5 (BioGRID) [PMID 24362527]; ITGA6 (BioGRID) [PMID 24362527]; ITGAV (BioGRID) [PMID 24362527]; ITGB1 (BioGRID/HPRD) [PMID 9501082, 24362527]; KBTBD4 (BioGRID) [PMID 35379950]; KIF7 (IntAct/BioGRID) [PMID 28514442, 33961781]; LAMB3 (IntAct/BioGRID) [PMID 26496610]; LARP7 (BioGRID) [PMID 26725010]; LENG8 (IntAct/BioGRID) [PMID 28514442]; LGALS1 (BioGRID/HPRD) [PMID 11146440, 26168351]; LGALS3 (BioGRID/HPRD) [PMID 1917996, 8390986, 8813152, 9501082, 11146440, 16518858 and 3 more]; LGALS8 (BioGRID) [PMID 34225486]; LHX6 (IntAct/BioGRID) [PMID 35140242]; LOXL2 (BioGRID) [PMID 31409639]; MAGED2 (BioGRID) [PMID 23443559]; MAP1LC3A (IntAct) [PMID 20562859]; MAP1LC3B (IntAct) [PMID 20562859]; MAP3K1 (IntAct) [PMID 14743216]; MAP3K7 (BioGRID) [PMID 31404116]; MAP3K8 (IntAct) [PMID 14743216].
LGALS3BP interacts with MCM2 (BioGRID) [PMID 25963833]; MECOM (BioGRID) [PMID 30462309]; MET (IntAct/BioGRID) [PMID 35384245]; MIOS (IntAct/BioGRID) [PMID 28514442, 33961781]; MOGS (BioGRID) [PMID 23443559]; MUSK (IntAct/BioGRID) [PMID 35384245]; MVP (IntAct/BioGRID) [PMID 26496610]; MX1 (IntAct/BioGRID) [PMID 30833792]; MYC (BioGRID) [PMID 35013218]; MYCBP2 (IntAct/BioGRID) [PMID 26496610, 28514442, 33961781]; MYCN (BioGRID) [PMID 35013218]; MYOF (IntAct/BioGRID) [PMID 26496610]; MZT1 (IntAct/BioGRID) [PMID 26496610]; MZT2A (IntAct/BioGRID) [PMID 26496610, 28514442, 33961781]; MZT2B (IntAct/BioGRID) [PMID 28514442, 33961781]; N4BP2L2 (IntAct/BioGRID) [PMID 28514442]; NCAPD3 (IntAct/BioGRID) [PMID 26496610]; NCF1 (IntAct/BioGRID) [PMID 30833792]; NEDD1 (IntAct/BioGRID) [PMID 26496610]; NEDD8 (IntAct/BioGRID) [PMID 21145461]; NEK4 (IntAct/BioGRID) [PMID 25798074]; NEURL4 (IntAct/BioGRID) [PMID 28514442, 33961781]; NID1 (HPRD) [PMID 9501082]; NKRF (IntAct/BioGRID) [PMID 26496610, 28514442, 33961781]; NME7 (IntAct/BioGRID) [PMID 26496610].
LGALS3BP interacts with NOS2 (BioGRID) [PMID 23438482]; NR4A1 (BioGRID) [PMID 33087562]; NRDC (IntAct/BioGRID) [PMID 26496610]; NT5C3A (IntAct/BioGRID) [PMID 30833792]; NTRK1 (BioGRID) [PMID 25921289]; NTRK3 (IntAct/BioGRID) [PMID 35384245]; OBSL1 (BioGRID) [PMID 24711643]; P2RY6 (IntAct/BioGRID) [PMID 30833792]; PAX6 (IntAct/BioGRID) [PMID 35140242]; PDE4DIP (BioGRID) [PMID 29162697]; PDIA4 (BioGRID) [PMID 34079125]; PHB1 (BioGRID) [PMID 27025967]; PHB2 (IntAct/BioGRID) [PMID 17353931]; PHKB (IntAct/BioGRID) [PMID 28514442, 33961781]; PIK3C2A (BioGRID) [PMID 33961781]; PLD6 (BioGRID) [PMID 35007762]; PLEKHA4 (BioGRID) [PMID 31091453]; POC5 (IntAct) [PMID 30845169]; POLE (IntAct/BioGRID) [PMID 28514442, 33961781]; PPHLN1 (IntAct/BioGRID) [PMID 28514442, 33961781]; PPIC (HPRD) [PMID 10077627]; PPME1 (BioGRID) [PMID 26499835]; PPT1 (BioGRID) [PMID 26217791]; PRKN (BioGRID) [PMID 35256949, 35509820]; PRNP (IntAct/BioGRID) [PMID 29791485].
LGALS3BP interacts with PRPF4 (IntAct/BioGRID) [PMID 26496610]; PRPF8 (BioGRID) [PMID 28515276]; PRRC2C (BioGRID) [PMID 23443559]; PRSS21 (IntAct/BioGRID) [PMID 26496610]; RAE1 (IntAct/BioGRID) [PMID 26496610, 28514442, 33961781]; RAF1 (BioGRID) [PMID 36244648]; RAVER1 (BioGRID) [PMID 23443559]; RELA (IntAct) [PMID 14743216]; REST (BioGRID) [PMID 27976729]; RGPD8 (IntAct/BioGRID) [PMID 28514442, 33961781]; RIGI (BioGRID) [PMID 32513696]; RMND5A (BioGRID) [PMID 29911972]; ROR1 (IntAct/BioGRID) [PMID 35384245]; RPL23 (BioGRID) [PMID 23443559]; RPL38 (BioGRID) [PMID 23443559]; RPS4X (BioGRID) [PMID 23443559]; RUNX1 (BioGRID) [PMID 20236534]; RUNX3 (BioGRID) [PMID 20236534]; SAMHD1 (IntAct/BioGRID) [PMID 30833792]; SCAF11 (IntAct/BioGRID) [PMID 26496610]; SELE (BioGRID) [PMID 22970241]; SELENOF (IntAct/BioGRID) [PMID 26496610]; SHC1 (BioGRID) [PMID 24189400]; SIGLEC10 (BioGRID) [PMID 25320078]; SIGLEC11 (BioGRID) [PMID 25320078].
LGALS3BP interacts with SIGLEC5 (BioGRID) [PMID 25320078]; SIGLEC6 (BioGRID) [PMID 25320078]; SIGLEC7 (BioGRID) [PMID 25320078]; SIGLEC9 (BioGRID) [PMID 25320078]; SLC25A51 (BioGRID) [PMID 32877691]; SMARCB1 (IntAct) [PMID 30108113]; SOX2 (IntAct/BioGRID) [PMID 23667531]; SOX6 (IntAct/BioGRID) [PMID 35140242]; SP1 (IntAct/BioGRID) [PMID 35140242]; SPRYD3 (IntAct/BioGRID) [PMID 26496610, 28514442, 33961781]; SQSTM1 (BioGRID) [PMID 33545068]; STAT3 (IntAct/BioGRID) [PMID 35140242]; SURF4 (IntAct/BioGRID) [PMID 26496610]; SYNCRIP (BioGRID) [PMID 22939629]; TAB2 (IntAct) [PMID 14743216]; TAL1 (IntAct/BioGRID) [PMID 35140242]; TBK1 (IntAct/BioGRID) [PMID 14743216, 31404116]; TBXT (IntAct/BioGRID) [PMID 35140242]; TCP1 (BioGRID) [PMID 23443559]; TGOLN2 (BioGRID) [PMID 35696571]; TMEM161A (IntAct/BioGRID) [PMID 26496610]; TMEM63B (IntAct/BioGRID) [PMID 26496610]; TNFRSF10A (IntAct/BioGRID) [PMID 30833792]; TNIP2 (BioGRID) [PMID 27609421]; TRADD (IntAct) [PMID 14743216].
LGALS3BP interacts with TRAF3 (BioGRID) [PMID 31404116]; TRAF6 (BioGRID) [PMID 31404116]; TRAP1 (BioGRID) [PMID 23443559]; TRAPPC10 (IntAct/BioGRID) [PMID 28514442, 33961781]; TRAPPC9 (IntAct/BioGRID) [PMID 28514442, 33961781]; TRIM25 (IntAct) [PMID 22810585]; TRIM27 (IntAct/BioGRID) [PMID 28514442, 33961781]; TRIM66 (BioGRID) [PMID 31753913]; TRIM67 (BioGRID) [PMID 36215168]; TUBA1A (BioGRID) [PMID 23443559]; TUBA1C (BioGRID) [PMID 23443559]; TUBB (BioGRID) [PMID 23443559]; TUBB4B (BioGRID) [PMID 23443559]; TUBG1 (IntAct/BioGRID) [PMID 26496610, 28514442, 29162697, 33961781]; TUBGCP2 (IntAct/BioGRID) [PMID 26496610, 28514442, 29162697, 33961781]; TUBGCP3 (IntAct/BioGRID) [PMID 23443559, 26496610, 28514442, 29162697, 33961781]; TUBGCP4 (IntAct/BioGRID) [PMID 28514442, 33961781]; TUBGCP5 (IntAct/BioGRID) [PMID 28514442, 33961781]; TUBGCP6 (IntAct/BioGRID) [PMID 26496610, 28514442, 29162697, 33961781]; TWNK (IntAct/BioGRID) [PMID 28514442, 33961781]; TYK2 (IntAct/BioGRID) [PMID 28514442]; UBASH3B (BioGRID) [PMID 24189400]; UBE2A (BioGRID) [PMID 28031328]; UGGT1 (IntAct/BioGRID) [PMID 26496610]; USP54 (IntAct/BioGRID) [PMID 28514442, 33961781].
LGALS3BP interacts with VAMP5 (IntAct/BioGRID) [PMID 30833792]; VAPA (IntAct/BioGRID) [PMID 26496610]; VCL (BIND) [PMID 15163412]; VCP (IntAct) [PMID 18775313]; VCPIP1 (IntAct/BioGRID) [PMID 26496610]; VHL (IntAct) [PMID 32814053]; VIRMA (BioGRID) [PMID 29507755]; WNT3A (BioGRID) [PMID 28756229]; WNT4 (BioGRID) [PMID 28756229]; WNT5A (BioGRID) [PMID 28756229]; WWP2 (BioGRID) [PMID 31048545]; XRN1 (BioGRID) [PMID 15231747]; XRN2 (BioGRID) [PMID 23443559]; ZC3H18 (BioGRID) [PMID 29298432]; ZC3H3 (IntAct/BioGRID) [PMID 26496610]; ZRANB1 (BioGRID) [PMID 35944360].